phosphatidylinositol 3-kinase signaling pathway
Homo sapiens, Rat Genome Database Pathway Ontology annotations

Phosphatidylinositol kinases represent a family of lipid kinases that phosphorylate the 3' position of the inositol ring in target substrates. They are grouped into three classes: class I, further subdivided into subclass A and B, class II and class III. By far the best known and characterized is class I, particularly IA that signals downstream of receptor tyrosine kinases and engages the Akt family of kinases.

Identifier: PW:0000595
Parent terms: is a signaling pathway involving second messengers
Child terms with annotated genes: altered phosphatidylinositol 3-kinase signaling pathway (5); phosphatidylinositol 3-kinase class I signaling pathway (91)
Evidence codes: IEA electronic annotation; ISO sequence orthology

Genes annotated directly (1):
- PIK3C3 (phosphatidylinositol 3-kinase catalytic subunit type 3): IEA from KEGG; ISO PMID:12244116

Genes annotated directly: IEA from KEGG (77):
PLCB1, PI4KA, CDIPT, DGKE, PRKCG, PIKFYVE, PIK3R2, PIK3CG, INPP5B, PLCG2, CALM1, ITPR3, INPP1, INPP5E, PIK3C2G, PLCG1, CDS1, ITPR1, OCRL, ITPK1, PLCE1, PLCD4, PIP5K1A, PIK3R5, PRKCA,
PIK3C2A, DGKB, DGKI, PLCB2, PI4K2A, PIP4K2B, INPP5A, CALM3, DGKQ, INPP4B, DGKG, PTEN, CALML3, CALML5, PIP5K1B, INPP4A, INPP5D, DGKZ, CALML6, PIK3R1, INPP5J, DGKH, PI4KB, ITPKA, PIP4K2C,
IMPA2, SYNJ2, INPP5K, PI4K2B, PIK3C2B, PIP4K2A, CALM2, DGKD, ITPR2, PIK3CD, PIP5K1C, PLCZ1, PIK3R3, PIK3CA, CDS2, PLCD3, DGKA, PLCB4, PLCD1, IPPK, PLCB3, ITPKB, SYNJ1, PRKCB, IMPA1,
INPPL1, PIK3CB

Further genes annotated to more specific terms (78):
PPP2R2A TBC1D4 PRKDC ITK HRAS SLC2A4 YWHAG ADAP1 YWHAB LCK PPP2R1A YES1 KPNA1 AKT1 SGK1 MTOR PPP2CA RAP1A DAPP1 LYN FOXO1 AKT3 CYTH2 ESR1 SFN
PLEKHA2 ZAP70 ARF1 FOXO4 CKB FYN CDKN1B MAPKAP1 ARF6 RICTOR FGR ARF5 YWHAE INSR BLNK PPP2R1B YWHAZ SP1 MLST8 PDPK1 AKT2 PPP2CB HIF1A MAP3K5 VEGFA
BLK RAC1 GSK3B GSK3A PHLPP2 BAD CYTH1 NRAS FOXO3 YWHAH PIK3R6 SRC CASP9 ARAP3 RAF1 HSP90AA1 PGR BTK YWHAQ PRKACA PLEKHA1 CYTH3 CHUK HCK PHLPP1
CDKN1A RHOA SYK
